MP_DECREASED_FIBROBLAST_CHEMOTAXIS
Mus musculus, MSigDB 2026.2.Mm, Mammalian Phenotype Ontology

reduction in the directed movement response of a fibroblast cell population guided by a specific chemical concentration gradient; movement may be towards a higher concentration (positive chemotaxis) or towards a lower concentration (negative chemotaxis)

Exact source: MP:0020416

Members (6):
Ager Arhgef7 Cav1 Nfkb2 Plec Spp1
